positive regulation of protein localization to adherens junction
Bos taurus, Gene Ontology annotations

Any process that activates or increases the frequency, rate or extent of protein localization to adherens junction. An adherens junction is a cell-cell junction composed of the epithelial cadherin-catenin complex at which the cytoplasmic face of the plasma membrane is attached to actin filaments.

Identifier: GO:1904704
Synonyms: positive regulation of protein localisation in cell-cell adherens junction; positive regulation of protein localisation to cell-cell adherens junction; positive regulation of protein localization in cell-cell adherens junction; up regulation of protein localisation in cell-cell adherens junction; up regulation of protein localisation to cell-cell adherens junction; up regulation of protein localization in cell-cell adherens junction
Parent terms: is a positive regulation of protein localization to cell-cell junction; is a regulation of protein localization to adherens junction
Regulates: positively regulates protein localization to adherens junction
Aspect: biological process
Evidence codes: IEA electronic annotation

Genes annotated directly (1):
- DSG3 (desmoglein 3): involved in, IEA
